Organism: Homo sapiens
Source: Harmonizome dataset DISEASES Text-mining Gene-Disease Association Evidence Scores
Set type: disease
Association: gene-disease associations from automated text-mining of biomedical literature
Measurement: association by text-mining

Genes (160):
DYSF, CAPN3, FKRP, SGCA, SGCG, CAV3, SGCD, DAG1, ANO5, DMD, SGCB, TRIM32, MYOT, LMNA, TTN, MYOF, POMT1, FKTN, EMD, DNAJB6, SSPN, TCAP, POMGNT1, POMT2, LAMA2,
AHNAK, SGCE, MSTN, MYOZ1, SIMC1, TRIM72, PARVB, FLNC, MLIP, GNE, RIPOR2, PDLIM3, COL6A2, FBXO40, BBOX1, MYOD1, YARS1, MYOG, SDK2, UTRN, PRKN, CAPN2, SYT3, SYTL2, ANKRD1,
NDUFB6, CRPPA, OBSL1, COL6A3, TNPO3, CACNA1S, QDPR, GMPPB, CMAHP, RPS14, OTOF, MYPN, VCP, ITGB1BP2, NDFIP1, CMYA5, TRIM71, CAVIN1, IPO13, MMD2, CAPN9, ANK1, ZNF202, ZFP64, DNAJB1,
SLMAP, CAPN10, COL6A1, ANO2, OBSCN, MYOZ2, MYL1, SF1, NFKBIA, LY86, RCN1, PAX7, SPATA18, KTN1, MYOCD, MYOM2, ABRA, GPX7, RAB4A, DCTN1, NEB, MYF5, WWP1, SLN, CAPN5,
HGS, LARGE2, KCNIP4, LTBP4, RAB2A, SNTA1, ACTN2, MGAT4C, PIK3C2A, MEF2C, FRG1, LMNB1, CAV1, GANC, GLG1, LMNB2, MEF2D, IL32, MYH2, SNORA29, ELAVL4, THOP1, CTBP1, HCN4, ADRA1B,
SYVN1, NUP153, LDB3, RAN, RBFOX1, ADAM28, ACTC1, TRDN, ARHGDIB, FST, SUMO3, PALLD, DAD1, SELENON, CLCA4, CSRP3, GAMT, SUMO2, ELAVL2, PIAS3, PLEC, CRYAB, ANXA1, HMMR, MRTFA,
CLCA2, VCL, ACADVL, SOX1, KIF21A, MLC1, ALDOA, FMN1, ELOVL4, TPM2

Set: limb-girdle muscular dystrophy
A muscular dystrophy that is characterized by weakening of the muscles of the hip and shoulders which comprise the limb girdle muscles. (Human Disease Ontology, DOID_11724)
